microRNA set: NELFCD
Species: Homo sapiens
Database: miEAA, NPInter mature

microRNAs (41):
- hsa-miR-103a-2-5p
- hsa-miR-132-3p
- hsa-miR-144-3p
- hsa-miR-145-3p
- hsa-miR-15b-5p
- hsa-miR-16-1-3p
- hsa-miR-195-3p
- hsa-miR-199b-5p
- hsa-miR-212-5p
- hsa-miR-218-1-3p
- hsa-miR-224-5p
- hsa-miR-296-3p
- hsa-miR-299-3p
- hsa-miR-300
- hsa-miR-301b-3p
- hsa-miR-30b-3p
- hsa-miR-30d-3p
- hsa-miR-30e-3p
- hsa-miR-326
- hsa-miR-330-3p
- hsa-miR-34a-3p
- hsa-miR-34c-5p
- hsa-miR-3666
- hsa-miR-371a-3p
- hsa-miR-372-3p
- hsa-miR-374a-3p
- hsa-miR-374b-3p
- hsa-miR-410-3p
- hsa-miR-424-5p
- hsa-miR-433-3p
- hsa-miR-449a
- hsa-miR-449b-3p
- hsa-miR-488-3p
- hsa-miR-489-3p
- hsa-miR-494-3p
- hsa-miR-497-3p
- hsa-miR-503-3p
- hsa-miR-520f-3p
- hsa-miR-615-3p
- hsa-miR-6835-3p
- hsa-miR-877-3p
